Gene set: MYOCD-AS1
Species: Homo sapiens
Database: Enrichr library lncHUB lncRNA Co-Expression
Set type: genes whose expression correlates most with the named gene across public RNA-seq samples
Resource: https://amp.pharm.mssm.edu/lnchub/

Genes (100):
ADAM20, AFG2A, ANKAR, ANKRD61, ARL13A, ATXN1, BAG2, BMPR2, BRWD3, C11orf65, CACNA1C, CALD1, CCDC144A, CD200R1L, CHRM2, CPED1, DGKH, DIP2C-AS1, DNAJB14, ELK4, ERCC6L2, EVI5, FBXL22, FILIP1, FSIP2,
GCNT7, GDAP2, GLIPR1L1, GPR21, GPR52, GPR82, HAPSTR1, HYCC2, INO80D, INTS6, IRAG1, KCNRG, LCOR, LIN7C, LNPEP, LPP, MAP3K2, MAP3K20, MBD5, MYOCD, N4BP2L2, NEBL, NEXN, NFAT5, NHLRC2,
OCLM, OR1B1, OR1L6, OR2D2, OR5P3, PBOV1, PDE4D, PHACTR2, PHC3, PLEKHA3, POU5F2, PPP1R12A, PPP1R12B, PRSS48, PURA, PUS7L, RC3H1, ROCK2, SHPRH, SLC9C1, SLMAP, SPATA31G1, SPDYE1, SPMIP2, STON1-GTF2A1L,
SUGT1, SYNPO2, TAS2R13, TAS2R19, TAS2R3, TAS2R30, TAS2R4, TAS2R46, TAS2R50, TNRC6B, TRIM13, TSPAN2, TYW5, UBN2, USP45, VPS13A, VPS13C, WDR74, ZBTB20, ZNF460, ZNF483, ZNF484, ZNF518A, ZNF852, ZNF891
